Set: Vascular endothelial cells in Stomach
Species: Homo sapiens
Database: Enrichr library Descartes Cell Types and Tissue 2021
Set type: marker genes of a cell type
Resource: https://descartes.brotmanbaty.org/bbi/human-gene-expression-during-development/

Genes (36):
CPNE5, NKX2-3, A2M, ARHGEF15, GALNT15, KITLG, NOTCH4, CRYGS, BCL6B, CLEC14A, MADCAM1, ZNF71, TMEM233, EPAS1, MEOX1, CLEC3B, ESAM, RNU7-45P, KANK3, ZGLP1, SELE, TM4SF18, EMCN, FLT1, PCDH12,
RN7SL349P, PRND, SOX7, GPIHBP1, A2M-AS1, CD34, TBXA2R, CYYR1, CCM2L, PLVAP, APLNR
